# PMC4082364-supp Ddu111 Ddu111Supp table1.xls-S1-Table S1 shWT1 Wilms3 Top 100 Genes Down-Regulated

Organism: Homo sapiens
Source: Enrichr library Rummagene signatures
Set type: gene sets mined from supplementary tables of open-access papers
Resource: https://rummagene.com/

Labelled down (110):
- NUDT11 (nudix hydrolase 11)
- GNG5 (G protein subunit gamma 5)
- NEFM (neurofilament medium chain)
- CLIP4 (CAP-Gly domain containing linker protein family member 4)
- PDIA6 (protein disulfide isomerase family A member 6)
- CXCL2 (C-X-C motif chemokine ligand 2)
- BMAL2 (basic helix-loop-helix ARNT like 2)
- CD86 (CD86 molecule)
- NECTIN3 (nectin cell adhesion molecule 3)
- TOR1AIP2 (torsin 1A interacting protein 2)
- TCOF1 (treacle ribosome biogenesis factor 1)
- DPY19L1 (dpy-19 like C-mannosyltransferase 1)
- CBL (Cbl proto-oncogene)
- YWHAG (tyrosine 3-monooxygenase/tryptophan 5-monooxygenase activation protein gamma)
- AGPAT1 (1-acylglycerol-3-phosphate O-acyltransferase 1)
- SUB1 (SUB1 regulator of transcription)
- POLDIP2 (DNA polymerase delta interacting protein 2)
- MAP1B (microtubule associated protein 1B)
- APOL4 (apolipoprotein L4)
- H4C4 (H4 clustered histone 4)
- SEC31A (SEC31 homolog A, COPII component)
- H4C1 (H4 clustered histone 1)
- NUCKS1 (nuclear casein kinase and cyclin dependent kinase substrate 1)
- H4C12 (H4 clustered histone 12)
- H4C9 (H4 clustered histone 9)
- PAG1 (phosphoprotein membrane anchor with glycosphingolipid microdomains 1)
- APOL3 (apolipoprotein L3)
- HMBOX1 (homeobox containing 1)
- H4C16 (H4 histone 16)
- SNX3 (sorting nexin 3)
- APOL1 (apolipoprotein L1)
- TBC1D9B (TBC1 domain family member 9B)
- INO80C (INO80 complex subunit C)
- ALDH1A3 (aldehyde dehydrogenase 1 family member A3)
- ACO1 (aconitase 1)
- KLF8 (KLF transcription factor 8)
- H4C5 (H4 clustered histone 5)
- ORAI1 (ORAI calcium release-activated calcium modulator 1)
- RPEL1 (ribulose-5-phosphate-3-epimerase like 1)
- RUMY1 (regulator of UNG2 and MKLN1 interacting yippee protein 1)
- ATG5 (autophagy related 5)
- UROS (uroporphyrinogen III synthase)
- THY1 (Thy-1 cell surface antigen)
- VCAM1 (vascular cell adhesion molecule 1)
- KCNJ8 (potassium inwardly rectifying channel subfamily J member 8)
- DMAC2 (distal membrane arm assembly component 2)
- ENC1 (ectodermal-neural cortex 1)
- DHCR24 (24-dehydrocholesterol reductase)
- NHLRC2 (NHL repeat containing 2)
- GNG5B (G protein subunit gamma 5B)
- VPS35 (VPS35 retromer complex component)
- H4C2 (H4 clustered histone 2)
- ZNF395 (zinc finger protein 395)
- MTMR4 (myotubularin related protein 4)
- OSBPL8 (oxysterol binding protein like 8)
- SCAMP1 (secretory carrier membrane protein 1)
- EML4 (EMAP like 4)
- RPE (ribulose-5-phosphate-3-epimerase)
- ROR1 (ROR family WNT receptor 1)
- CXCL1 (C-X-C motif chemokine ligand 1)
- ACAA2 (acetyl-CoA acyltransferase 2)
- POR (cytochrome p450 oxidoreductase)
- DR1 (down-regulator of transcription 1)
- POLR1F (RNA polymerase I subunit F)
- CCDC28A (coiled-coil domain containing 28A)
- H4C15 (H4 clustered histone 15)
- H4C14 (H4 clustered histone 14)
- MMD (monocyte to macrophage differentiation associated)
- EEIG2 (EEIG family member 2)
- CEP104 (centrosomal protein 104)
- GP1BB (glycoprotein Ib platelet subunit beta)
- DAZAP2 (DAZ associated protein 2)
- RUMY3 (RUMY family member 3)
- LRP6 (LDL receptor related protein 6)
- RUMY4 (RUMY family member 4)
- RILPL2 (Rab interacting lysosomal protein like 2)
- WNT5A (Wnt family member 5A)
- TM7SF2 (transmembrane 7 superfamily member 2)
- RUMY2 (RUMY family member 2)
- H4C11 (H4 clustered histone 11)
- ANGPT1 (angiopoietin 1)
- LMAN1 (lectin, mannose binding 1)
- H4C8 (H4 clustered histone 8)
- HPRT1 (hypoxanthine phosphoribosyltransferase 1)
- APOL2 (apolipoprotein L2)
- TWSG1 (twisted gastrulation BMP signaling modulator 1)
- HIVEP3 (HIVEP zinc finger 3)
- NOL3 (nucleolar protein 3)
- NAA30 (N-alpha-acetyltransferase 30, NatC catalytic subunit)
- NADK2 (NAD kinase 2, mitochondrial)
- IL7R (interleukin 7 receptor)
- CAND2 (cullin associated and neddylation dissociated 2 (putative))
- CRYL1 (crystallin lambda 1)
- SLC19A1 (solute carrier family 19 member 1)
- H4C13 (H4 clustered histone 13)
- AK4 (adenylate kinase 4)
- SNRPB2 (small nuclear ribonucleoprotein polypeptide B2)
- CXCL3 (C-X-C motif chemokine ligand 3)
- ARL10 (ARF like GTPase 10)
- CHSY1 (chondroitin sulfate synthase 1)
- AK4P3 (adenylate kinase 4 pseudogene 3)
- NUDT10 (nudix hydrolase 10)
- KCNMA1 (potassium calcium-activated channel subfamily M alpha 1)
- KCTD20 (potassium channel tetramerization domain containing 20)
- TNFRSF11B (TNF receptor superfamily member 11b)
- TAF3 (TATA-box binding protein associated factor 3)
- H4C3 (H4 clustered histone 3)
- H4C6 (H4 clustered histone 6)
- CCL2 (C-C motif chemokine ligand 2)
- TM9SF4 (transmembrane 9 superfamily member 4)

Study: PMC4082364
